# Parasomnias

Organism: Homo sapiens
Source: Rat Genome Database disease ontology annotations
Evidence codes: IAGP association of genotype and phenotype

Movements or behaviors associated with sleep, sleep stages, or partial arousals from sleep that may impair sleep maintenance. Parasomnias are generally divided into four groups: arousal disorders, sleep-wake transition disorders, parasomnias of REM sleep, and nonspecific parasomnias. (From Thorpy, Sleep Disorders Medicine, 1994, p191)

Genes annotated directly (1):
- UTP20 (UTP20 small subunit processome component): IAGP from ClinVar PMID:25741868

Further genes annotated to more specific terms (24):
PTPRD, GJB4, ZBTB18, KCNQ3, BTBD9, DDX3X, POLR3A, HNF1A, DRD3, LDLR, TF, HTR2A, VCP, CNP, PPP2R5C, NPC1, CYP27A1, GABRR3, POMC, TGFB2, SLC11A2, CHRNA2, MEIS1, SCN10A

Identifier: DOID:9004040
Synonyms: Benign Neonatal Sleep Myoclonus; Parasomnia; Sleep Drunkenness; Sleep Drunkennesses; Sleep Related Abnormal Swallowing Syndrome; Sleep Sensory Paroxysm
Parent terms: is a sleep disorder
Child terms with annotated genes: restless legs syndrome (18); REM Sleep Parasomnias (1); Sleep Bruxism (1); Sleep Arousal Disorders (5)
